Compound: para-sirtinol
Species: Homo sapiens
Database: DSigDB
Evidence: ChEMBL activity

Targets (1):
- SIRT1 (sirtuin 1)
